# ZNF248 (zinc finger protein 248)

Organism: Homo sapiens
Source: DoRothEA, low-confidence levels D and E
Confidence scale: A (highest, curated) to E (lowest, predicted from motifs or co-expression)

Confidence E, positive mode of regulation (401):
GLIPR1L2 TRA2A DTX3 TIA1 MATR3 C19orf44 ZNF354B ZNF571 TRMT13 KIF3A CDC16 CARD8 HEMK2 GKAP1 RAD52 ZNF678 DCAF17 TTC3 PARP16 PCID2 CEP162 METAP1D LUC7L3 MTMR11 RBM12B
ELP2 KLHDC1 AK9 AAAS CCDC14 ZNF540 RCBTB2 GDAP2 PUS10 SLC23A3 LEAP2 HMBOX1 PMS1 NAPSA ABCC5 FAM149B1 CEP44 LRCH3 CCDC30 CCDC81 ATP6AP1L MPHOSPH8 LUC7L ZNF875 RAD54B
C2CD5 TET1 AADAT CEP57L1 RBM5 SLC25A14 TRIM52 KATNAL2 SLC35A1 KLC1 HERC4 ZNF70 TMEM63A ENTPD1 LRRC37A2 CASD1 YJEFN3 EFHC1 CEP135 EMSY SPIN3 RIC8B C12orf76 AP3M2 CCDC7
LMAN2L SMIM8 CRELD1 DNASE1 FAM227B IGIP CEP164 BIVM CDRT4 NPIPA7 ZBED8 USP28 IFRD1 LPCAT3 ZNF781 PHF6 NSD3 JRKL ATXN2 TMEM50B ZNF250 SCML2 POGZ ZNF33B ZNF404
SNRNP48 RSRP1 SRSF1 NEK9 NISCH HMGN1 ZNF133 CSAD SPIN2B ZNF774 TMEM42 KLF8 MAX YEATS2 PM20D2 ZFP14 PHC1 ZNF182 OPHN1 ERCC6 CEP97 BBS9 EED VPS8 DBF4B
MITD1 AMT ZNF785 HEMK1 TIAL1 N4BP2L2 FLRT1 CHORDC1 RABL2A PREPL NOL12 PTPDC1 OSGEPL1 RPE BGLAP RHD INTS8 ZNF680 ACYP1 STAB2 CLDN18 C17orf67 WDR27 FAM186A TIGD7
ZFP2 FGF17 INTU ZSCAN26 ZNF420 OFD1 FBF1 ZNF91 CCS KAT2A ZNF775 ZNF512 ZNF90 TBX19 HSD17B7 DNAAF10 FAM111A CDK10 METTL4 SEMA4F CCDC154 TMEM170A SPEF2 FBXL2 TTC31
HP1BP3 ZNF546 ALG13 DFFB GALT ZNF607 ZNF667 CDK20 VPS45 GABBR1 NAPB SLC25A30 UBN2 KIAA0753 ZNF638 NPIPA1 ZNF605 ZNF283 SNHG28 UBA6 TUBE1 GNPAT NDUFAF7 ZNF558 WDR59
MRPS25 CFAP298 INO80E FANCL CATSPERH PLEKHA8 KATNBL1 EFCAB7 STX16 TP53BP1 CZIB ERCC3 ANKRD26 ZNF471 GNRH1 PAGR1 SH3YL1 ZNF692 CLK1 ZNF84 COPS7B ZRANB2 ZNF594 CROCC KCNIP2
CFAP44 IFT20 GLS ATM KLC4 RNF144A PPOX ZNF793 CRMP1 ELP1 ZNF445 SPIN2A SLC38A6 USP21 MTRFR ZNF718 INTS3 PAN2 IFT80 ZBTB26 CIBAR1 SUPT7L ATP6V1G2 ACAP3 SPICE1
PCNX4 ZNF74 ZFYVE16 TTLL3 RBM6 FAM133B CAPRIN2 ECHDC2 CEP290 SUPT20H ZNF83 AKT2 TBC1D24 FLCN DZIP3 CEP43 SNAPC3 ZBED11 RFTN2 CBFA2T2 GLCCI1 ARL6 ANKS3 ABCD4 MT2A
ZNF506 BBS1 KIF27 MKS1 KDM4C CPAP MSANTD2 NSUN6 AGK INVS DMTF1 RPGRIP1L CEP78 KHDC4 EP400 STK36 PNISR XAF1 NAPEPLD GAB1 KRABD4 PLGLB1 BTN3A3 NBPF1 FGFR1OP2
DNASE1L2 ZNF226 DDX28 ETNK1 BRD8 CCDC66 ZNF630 AP4M1 THOC1 RABL2B MCMDC2 NAGK PPP1R21 CCDC146 IFT172 DGKE TBCD KCTD7 DNAJB4 SCAI SETD4 ZNF559 VAMP1 HDAC6 DRC3
TCHP FAM227A ZFP62 TVP23C ZNF891 TNRC6A FIGNL1 CLDN15 CSRNP3 GOLGA6L9 TRO ZNF862 PPT2-EGFL8 LRRC37A3 MAP3K4 ZGLP1 FLRT2 RBM14 MSS51 RCCD1 ZNF140 E2F5 ZNF615 UQCC1 TRIM68
ZNF780B FASTKD1 GPRASP3 RANBP10 ARMCX2 INTS4 LRRC37A ZNF236 MAK KPNA5 NICN1 PCMTD1 SLC15A2 DYNLT2 TARDBP PDCD7 TBCK PLPP5 TRMT10B TMEM260 NMRK1 ARHGEF33 TTC14 ANKRD10 CRLF3
CCDC159 ANAPC5 RBM4B ELMOD3 UBQLNL PTCD3 ZNF519 ZNF518A ARL10 ZNF493 THAP2 SLC35E2B TUBD1 ZNF514 ZBTB25 CRIP3 ZNF320 IFT46 FLT3LG PRPF39 EXTL2 C20orf96 DLG4 BET1 HIKESHI
STK38
